Gene list: MP_ABSENT_LACRIMAL_GLANDS
Species: Mus musculus
Database: MSigDB 2026.2.Mm, Mammalian Phenotype Ontology
Description: missing the glands that secrete tears
Exact source: MP:0001347

Members (6):
Fgf10 Fgfr2 Fign Ndst1 Otx1 Trp63
